# phosphopyruvate hydratase complex

Organism: Arabidopsis thaliana
Source: Gene Ontology annotations
Aspect: cellular component
Evidence codes: IBA biological aspect of ancestor; IEA electronic annotation

A multimeric enzyme complex, usually a dimer or an octamer, that catalyzes the conversion of 2-phospho-D-glycerate to phosphoenolpyruvate and water.

Genes annotated directly (3):
- ENO1 (enolase 1): part of, IEA; IBA
- ENOC (cytosolic enolase): part of, IEA; IBA
- LOS2 (Enolase): part of, IEA; IBA

Identifier: GO:0000015
Synonyms: enolase complex
Parent terms: is a catalytic complex; part of cytosol
